Organism: Saccharomyces cerevisiae S288C
Source: Saccharomyces Genome Database phenotype annotations

Genes whose perturbation gives this phenotype (79):
- AIF1 (Aif1p): null, classical genetics PMID:19144191
- VMA2 (H(+)-transporting V1 sector ATPase subunit B): null, systematic mutation set PMID:19144191
- STV1 (H(+)-transporting V0 sector ATPase subunit a): null, systematic mutation set PMID:19144191
- STP22 (ubiquitin-binding ESCRT-I subunit protein STP22): null, systematic mutation set PMID:19144191
- PKH1 (serine/threonine protein kinase PKH1): null, heterozygous diploid PMID:15070751
- VMA11 (H(+)-transporting V0 sector ATPase subunit c'): null, systematic mutation set PMID:19144191
- RPS27B (40S ribosomal protein eS27 RPS27B): null, systematic mutation set PMID:19144191
- CTS1 (chitinase): null, heterozygous diploid, systematic mutation set PMID:15070751
- RCY1 (Rcy1p): null, systematic mutation set PMID:19144191
- BSD2 (Bsd2p): null, heterozygous diploid, systematic mutation set PMID:15070751
- PHO85 (cyclin-dependent serine/threonine-protein kinase PHO85): null, systematic mutation set PMID:19144191
- MCA1 (Ca(2+)-dependent cysteine protease MCA1): null, classical genetics PMID:19144191
- ECM33 (Ecm33p): null, heterozygous diploid, systematic mutation set PMID:15070751
- PIK1 (1-phosphatidylinositol 4-kinase): null, heterozygous diploid, systematic mutation set PMID:15070751
- ARC1 (Arc1p): null, systematic mutation set PMID:19144191
- CSM1 (Csm1p): null, systematic mutation set PMID:19144191
- ARG81 (Arg81p): null, heterozygous diploid, systematic mutation set PMID:15070751
- MRPL6 (mitochondrial 54S ribosomal protein uL6m MRPL6): null, heterozygous diploid, systematic mutation set PMID:15070751
- OST4 (olichyl-diphosphooligosaccharide--protein glycotransferase OST4): null, systematic mutation set PMID:19144191
- VPS45 (Vps45p): null, systematic mutation set PMID:19144191
- VPH1 (H(+)-transporting V0 sector ATPase subunit a): null, systematic mutation set PMID:19144191
- YLR294C: null, heterozygous diploid, systematic mutation set PMID:15070751
- NEW1 (New1p): null, systematic mutation set PMID:19144191
- YER188W (uncharacterized protein): null, heterozygous diploid, systematic mutation set PMID:15070751
- VPS25 (ESCRT-II subunit protein VPS25): null, systematic mutation set PMID:19144191
- PEP8 (retromer subunit PEP8): null, systematic mutation set PMID:19144191
- VMA6 (H(+)-transporting V0 sector ATPase subunit d): null, systematic mutation set PMID:19144191
- TSC10 (3-dehydrosphinganine reductase): null, heterozygous diploid, supersensitive; integrative growth curve difference > 2-fold relative to wt PMID:15070751; null, heterozygous diploid, systematic mutation set PMID:15070751
- YKE2 (tubulin-binding prefolding complex subunit YKE2): null, systematic mutation set PMID:19144191
- BEM4 (Bem4p): null, systematic mutation set PMID:19144191
- SLM1 (phosphatidylinositol 4,5-bisphosphate-binding protein): null, systematic mutation set PMID:19144191
- VMA7 (H(+)-transporting V1 sector ATPase subunit F): null, systematic mutation set PMID:19144191
- VMA1 (H(+)-transporting V1 sector ATPase subunit A): null, systematic mutation set PMID:19144191
- SNF7 (ESCRT-III subunit protein SNF7): null, heterozygous diploid, systematic mutation set PMID:15070751
- VMA22 (Vma22p): null, systematic mutation set PMID:19144191
- RIM9 (Rim9p): null, systematic mutation set PMID:19144191
- CKB1 (casein kinase 2 regulatory subunit CKB1): null, systematic mutation set PMID:19144191
- TDA10 (putative ATP-dependent kinase): null, heterozygous diploid, systematic mutation set PMID:15070751
- SYG1 (Syg1p): null, heterozygous diploid, systematic mutation set PMID:15070751
- CKB2 (casein kinase 2 regulatory subunit CKB2): null, systematic mutation set PMID:19144191
- THP1 (Thp1p): null, systematic mutation set PMID:19144191
- SSN8 (cyclin-dependent protein serine/threonine kinase regulator SSN8): null, systematic mutation set PMID:19144191
- VPH2 (Vph2p): null, systematic mutation set PMID:19144191
- VPS52 (Vps52p): null, systematic mutation set PMID:19144191
- LAA1 (AP-1 complex accessory protein LAA1): null, systematic mutation set PMID:19144191
- VMA3 (H(+)-transporting V0 sector ATPase subunit c): null, systematic mutation set PMID:19144191
- MDM20 (Mdm20p): null, systematic mutation set PMID:19144191
- YPK1 (serine/threonine protein kinase YPK1): null, heterozygous diploid, supersensitive; integrative growth curve difference > 2-fold relative to wt PMID:15070751; null, systematic mutation set PMID:19144191
- SSA1 (Hsp70 family ATPase SSA1): null, heterozygous diploid, systematic mutation set PMID:15070751
- VMA10 (H(+)-transporting V1 sector ATPase subunit G): null, systematic mutation set PMID:19144191
- RPS15 (40S ribosomal protein uS19 RPS15): null, heterozygous diploid, systematic mutation set PMID:15070751
- ERG2 (C-8 sterol isomerase ERG2): null, systematic mutation set PMID:19144191
- LCB1 (serine C-palmitoyltransferase LCB1): null, heterozygous diploid, supersensitive; integrative growth curve difference > 2-fold relative to wt PMID:15070751; null, heterozygous diploid, systematic mutation set PMID:15070751
- VPS41 (Vps41p): null, systematic mutation set PMID:19144191
- RIM8 (Rim8p): null, systematic mutation set PMID:19144191
- PRE8 (proteasome core particle subunit alpha 2): null, heterozygous diploid, systematic mutation set PMID:15070751
- ARF1 (Arf family GTPase ARF1): null, heterozygous diploid, systematic mutation set PMID:15070751
- LCB2 (serine C-palmitoyltransferase LCB2): null, heterozygous diploid PMID:15070751
- VAM6 (Vam6p): null, systematic mutation set PMID:19144191
- TAT1 (amino acid transporter TAT1): null, systematic mutation set PMID:19144191
- IRA2 (Ras GTPase activating protein IRA2): null, systematic mutation set PMID:19144191
- CYS4 (cystathionine beta-synthase CYS4): null, systematic mutation set PMID:19144191
- VMA4 (H(+)-transporting V1 sector ATPase subunit E): null, systematic mutation set PMID:19144191
- SUR2 (sphingosine hydroxylase): null, heterozygous diploid PMID:15070751
- VPS36 (ESCRT-II subunit protein VPS36): null, systematic mutation set PMID:19144191
- SUI2 (translation initiation factor eIF2 subunit alpha): null, heterozygous diploid, systematic mutation set PMID:15070751
- CBF1 (Cbf1p): null, systematic mutation set PMID:19144191
- MED1 (Med1p): null, systematic mutation set PMID:19144191
- DAL82 (Dal82p): null, heterozygous diploid, systematic mutation set PMID:15070751
- ADO1 (adenosine kinase): null, systematic mutation set PMID:19144191
- LSB5 (Lsb5p): null, heterozygous diploid, systematic mutation set PMID:15070751
- RPL13B (60S ribosomal protein eL13 RPL13B): null, systematic mutation set PMID:19144191
- VPS1 (dynamin-like GTPase VPS1): null, systematic mutation set PMID:19144191
- CYB5 (Cyb5p): null, systematic mutation set PMID:19144191
- PDR5 (ATP-binding cassette multidrug transporter PDR5): null, systematic mutation set PMID:19144191
- PHO86 (Pho86p): null, systematic mutation set PMID:19144191
- EMP65 (Emp65p): null, heterozygous diploid, systematic mutation set PMID:15070751
- ERG4 (delta(24(24(1)))-sterol reductase): null, systematic mutation set PMID:19144191
- HIM1 (Him1p): null, systematic mutation set PMID:19144191

Phenotype: resistance to chemicals: decreased (dihydromotuporamine C)
Parent terms: is a resistance to chemicals: decreased
